ZNF284 (zinc finger protein 284)
Homo sapiens, ChEA3 tissue library, cervix

Content: genes co-expressed with the factor in samples of this tissue

Co-expressed genes (300):
PPARA DCLRE1C SERAC1 CACNA1E MYO3B GCM1 RPS3AP46 CELF5 SLC25A48 RPS2P45 NIFKP4 CTD-2062F14.2 LRRC4C CD3G AC008686.1 AC091493.1 RP5-928E24.4 RP11-325O24.5 OPRK1 PSG2 AC083899.1 UBTFL11 ZNF66 LLNLF-187D8.1 ZNF333
PPIAL4G RP11-820K3.2 ENPP1 PPIL6 CDKL1 AMER3 ARHGAP44 TRIM67 GLRA1 TCEANC GRIA4 SLC26A4 SPATA4 HMGN1P14 RP11-350G24.2 TBR1 HTATSF1P1 DNAJB5P1 RP11-638L3.4 MYADML RPSAP6 CT45A9 ZNF683 OR2A2 RNF5P1
RP11-788M5.3 ADRB1 BCLAF1P2 HABP2 KRT18P36 ATP5MC2P4 CT45A8 PDILT HMGN1P16 ELAVL3 ICA1L FOXJ1 SIX3 RP1-203P18.1 CBX3P9 GPR35 GAPDHP68 ABC7-42418200C9.1 HNF1B USF1 FAM76A RP11-1021N1.1 EMCN AC005086.2 HMGB3P24
CPEB1 MIR9-1HG RP11-154D6.2 IPO8P1 BTBD7P1 IRX2 TPI1P1 NOVA1 GNPTAB MS4A10 KCNMB4 GNG3 ZNF385D MIGA1 ADAM5 RP11-266L9.1 IL1RAPL1 FBXL17 PAK5 RAB12 CACNA1A RND2 F8A2 AC000367.1 RP11-475E11.9
RHD FKBP9P1 LRRC19 GLDN KLK2 AC004386.4 GNRHR2P1 SRGAP2B SYCP3 KLHDC1 ADAMTS18 RP4-569D19.5 PDE11A CTD-2521M24.13 GPM6B DPP6 MTX1LP NKX3-1 KLK7 AFMID RPL7AP66 SHROOM1 LYPD4 RP5-994D16.11 LMO3
ITPRIPL1 LRRC37A ZSWIM1 DOK2 PAX5 USP27X GDF5 FAM234B AC074141.3 ATP8A2 GPLD1 BROX FAM110D ANKRD13D ZNF286B RIPPLY3 CALHM1 CNDP1 RP1-34L19.1 ASPRV1 ITGAD BAG4 ZNF792 CACNA1D FOXB1
POU2F3 ZNF483 GBP1P1 RP11-349N19.2 PIGX AC002310.17 SCUBE1 MED15P9 SHANK1 RND1 NEUROD1 SYCE1L SFI1 CTC1 KBTBD7 ANKS4B RP11-483G21.3 CELF4 CNR2 FAM124A RP11-345J4.3 ABC13-48559800H2.1 AC013470.6 RP11-451G4.2 CCNDBP1
SLC35G5 KLHL30 NUDT4B NUDT4P2 TRIM72 EMX2 RP11-717K11.2 C9orf78 MOGAT3 RP11-362F19.2 SCRG1 SLC41A2 PCNX2 KB-1980E6.2 DAW1 FGF8 U2AF1L4 PPM1N RP11-628J14.1 ZNF578 RP11-29H23.5 NOVA2 CTD-2165H16.3 KCNT1 STK31
ADCY9 CEBPZOS ASGR1 ZSCAN4 SHOX ZC2HC1C PRR15L SLC22A2 ZBTB20 MEMO1 KLHL33 TLCD2 ZNF514 MMACHC DPF3 CT55 LIN52 MIXL1 MS4A4E FOXP2 ALG14 TSPOAP1 RP11-288C17.1 CTD-3105H18.18 ZNF570
CCL26 SARDH SLC60A2P1 MDGA2 GDPGP1 GPATCH2 CDH7 STAG2 NEK5 METTL16 COMP BTN3A2 MAST3 EFR3B AC006509.7 PMF1-BGLAP SLC4A1 POPDC2 ZNF688 SAMD12 RIMKLBP1 GON4L SLITRK4 PARD6B RP11-24B13.2
CCNC PRCP CNGB1 ZNF75A MSX1 SLC15A1 SLC18A1 SLITRK1 CFAP157 RBFOX3 DAPL1 IBA57 FAM27E3 DNAH2 SULT1A1 CNKSR2 TTC39C CDC42SE1 KLLN CRPPA ARIH1 MUC17 RSRC1 WBP2NL CEP41
TRPM8 ERBB3 ZNF285 RP11-354K4.1 TIPE1 TTLL5 AP1M1 KLHL34 CD180 PCDHGB6 SLC25A42 TLK1 FAM149A SLC36A3 RAB2B SRSF4 RP11-503N18.5 RBM23 ZNF320 CDH4 RNF122 AICDA RP11-484L7.1 FAM178B ZNF610
